GO term: BRCA1-A complex
Species: Mus musculus
Database: Gene Ontology annotations
Description: A protein complex that contains the BRCA1-BARD1 heterodimer, RAP80/UIMC1, BRCC3/BRCC36, BRE/BRCC45, FAM175A/CCDC98/Abraxas and MERIT40/NBA1, and specifically recognizes and binds K63-linked polyubiquitin chains present on histone H2A and H2AX at DNA damage sites.
Identifier: GO:0070531
Parent terms: is a nuclear protein-containing complex
Aspect: cellular component
Evidence codes: IBA biological aspect of ancestor; IEA electronic annotation; ISO sequence orthology; ISS sequence or structural similarity; NAS non-traceable author statement

Genes annotated directly (8):
- Brcc3dc (BRCA1/BRCA2-containing complex, subunit 3, domain containing): part of, IEA; ISS; IBA; ISO
- Brca1 (breast cancer 1, early onset): part of, NAS PMID:20656689; IBA; IEA; ISO
- Abraxas1 (BRCA1 A complex subunit): part of, NAS PMID:20656689; ISS; IEA; ISO
- Bard1 (BRCA1 associated RING domain 1): part of, NAS PMID:20656689; IEA; ISO
- Babam2 (BRISC and BRCA1 A complex member 2): part of, NAS PMID:20656689; IEA; ISS; IBA; 1 more
- Brcc3 (BRCA1/BRCA2-containing complex, subunit 3): part of, NAS PMID:20656689; IEA; ISS; IBA; 1 more
- Uimc1 (ubiquitin interaction motif containing 1): part of, NAS PMID:20656689; IEA; ISS; IBA; 1 more
- Babam1 (BRISC and BRCA1 A complex member 1): part of, NAS PMID:20656689; IEA; ISS; IBA; 1 more
